Organism: Drosophila melanogaster
Source: Gene Ontology annotations
Aspect: biological process
Evidence codes: IMP mutant phenotype

Genes annotated directly (4):
- CG4830 (uncharacterized protein): involved in, IMP PMID:39958912
- adp (adipose): involved in, IMP PMID:12717455; IMP PMID:17767906
- bmm (brummer): involved in, IMP PMID:16054079
- Acsx4 (Acyl-CoA synthetase X4): involved in, IMP PMID:39958912

GO term: negative regulation of triglyceride storage
Any process that decreases the rate, frequency or extent of sequestering of triglyceride. Triglyceride sequestration is the process of binding or confining any triester of glycerol such that it is separated from other components of a biological system.
Identifier: GO:0010891
Synonyms: negative regulation of sequestering of triacylglycerol; negative regulation of sequestering of triglyceride; negative regulation of triglyceride sequestration
Parent terms: is a negative regulation of lipid storage; is a regulation of triglyceride storage
Regulates: negatively regulates triglyceride storage
